negative regulation of siderophore biosynthetic process
Pseudomonas aeruginosa PAO1, Gene Ontology annotations

Any process that stops, prevents or reduces the frequency, rate or extent of siderophore biosynthetic process.

Identifier: GO:1900705
Synonyms: down regulation of siderophore anabolism; down regulation of siderophore biosynthesis; down regulation of siderophore biosynthetic process; down regulation of siderophore formation; down regulation of siderophore synthesis; down-regulation of siderophore anabolism
Parent terms: is a negative regulation of secondary metabolite biosynthetic process; is a regulation of siderophore biosynthetic process
Regulates: negatively regulates siderophore biosynthetic process
Aspect: biological process
Evidence codes: IBA biological aspect of ancestor; IMP mutant phenotype

Genes annotated directly (2):
- fpvR (protein FpvR): involved in, IMP PMID:12492864
- fur (ferric uptake regulation protein): involved in, IMP PMID:8885270; IBA
